Organism: Homo sapiens
Source: Enrichr library GeDiPNet 2023
Set type: genes associated with a disease
Resource: http://gedipnet.bicnirrh.res.in/

Genes (18):
- CDON (cell adhesion associated, oncogene regulated)
- CRIPTO (cripto, EGF-CFC family member)
- DISP1 (dispatched RND transporter family member 1)
- DLL1 (delta like canonical Notch ligand 1)
- FGF8 (fibroblast growth factor 8)
- FGFR1 (fibroblast growth factor receptor 1)
- FOXH1 (forkhead box H1)
- GAS1 (growth arrest specific 1)
- GLI2 (GLI family zinc finger 2)
- NODAL (nodal growth differentiation factor)
- OTX2 (orthodenticle homeobox 2)
- PRRX1 (paired related homeobox 1)
- PTCH1 (patched 1)
- SHH (sonic hedgehog signaling molecule)
- SIX3 (SIX homeobox 3)
- SUFU (SUFU negative regulator of hedgehog signaling)
- TGIF1 (TGFB induced factor homeobox 1)
- ZIC2 (Zic family zinc finger 2)

Gene set: Cyclocephaly
